EKC/KEOPS complex
Sus scrofa, Gene Ontology annotations

A protein complex involved in t6A tRNA modification. For example, in Saccharomyces cerevisiae the complex contains Bud32p, Kae1p, Gon7p, Cgi121p, and Pcc1p.

Identifier: GO:0000408
Synonyms: endopeptidase-like kinase chromatin-associated protein complex; KEOPS/EKC complex; kinase, putative endopeptidase and other proteins of small size protein complex
Parent terms: is a transferase complex
Aspect: cellular component
Evidence codes: IBA biological aspect of ancestor; IEA electronic annotation; ISS sequence or structural similarity

Genes annotated directly (7):
- F1S0K0: part of, IBA
- GON7 (GON7 subunit of KEOPS complex): part of, IEA; ISS; IBA
- LOC102166335 (EKC/KEOPS complex subunit LAGE3-like): part of, IBA
- LAGE3 (L antigen family member 3): part of, IBA
- TPRKB (TP53RK binding protein): part of, IEA
- OSGEP (O-sialoglycoprotein endopeptidase): part of, IEA; IBA
- TP53RK (TP53 regulating kinase): part of, IBA; IEA
